GO term: axoneme
Species: Drosophila melanogaster
Database: Gene Ontology annotations
Description: The bundle of microtubules and associated proteins that forms the core of cilia (also called flagella) in eukaryotic cells and is responsible for their movements.
Identifier: GO:0005930
Synonyms: ciliary axoneme; cilium axoneme; flagellar axoneme; flagellum axoneme
Parent terms: is a cellular anatomical structure; part of cytoskeleton; part of ciliary plasm
Child terms with annotated genes: radial spoke (1); axonemal dynein complex (23); axonemal microtubule (14); axonemal basal plate (1); distal portion of axoneme (1); outer dynein arm docking complex (2); axonemal central apparatus (1)
Aspect: cellular component
Evidence codes: IBA biological aspect of ancestor; IDA direct assay; IEA electronic annotation; IMP mutant phenotype; ISS sequence or structural similarity

Genes annotated directly (14):
- Arl6 (ADP ribosylation factor-like 6): is active in, IBA | located in, ISS; IEA
- btv (beethoven): is active in, IBA | located in, IMP PMID:10934246
- Ccdc39 (Coiled-coil domain containing protein 39): is active in, IBA | located in, IEA; ISS
- CG12395 (uncharacterized protein): is active in, IDA (part of FBbt:00004954) PMID:40492112; IBA
- CG13502 (uncharacterized protein): located in, ISS; IEA
- CG16719 (uncharacterized protein): is active in, IDA (part of FBbt:00004954) PMID:40492112; IBA
- CG3769 (uncharacterized protein): is active in, IBA | located in, ISS; IEA
- CG6652 (uncharacterized protein): is active in, IBA | located in, IDA PMID:27646273
- dj (don juan): located in, IDA PMID:9232593
- dtr (defective transmitter release): is active in, IBA | located in, ISS
- l(2)41Ab (lethal (2) 41Ab): located in, ISS
- mlt (mulet): located in, IDA PMID:23121292
- pav (pavarotti): located in, IDA PMID:9813088
- TTLL3B (Tubulin tyrosine ligase-like 3B): is active in, IBA | located in, IDA PMID:19524510

Genes annotated directly: located in, IEA (36):
Efhc1.2 Tektin-C kl-3 Dhc36C kl-5 CG3085 nmdyn-D7 CG32819 Efhc1.1 Dhc62B ODA-Dnal1 Dnai2 Bug22 CG32820 CG15143 CG34124 CG10839 Oseg4 Dhc98D Dhc1 CG15145 CG9313 CG10859 CG1571 CG18336
kl-2 frtz lobo CG10064 CG15429 CG18335 Dhc16F CG17450 Dnah3 CG15144 Tektin-A

Genes annotated directly: is active in, IBA | located in, IEA (6):
- CG17687 (uncharacterized protein)
- IFT54 (Intraflagellar transport 54)
- CG3339 (uncharacterized protein)
- Rsph4a (Radial spoke head protein 4a)
- CG13436 (uncharacterized protein)
- Dhc93AB (Dynein heavy chain at 93AB)

Genes annotated directly: is active in, IBA (16):
BBS1 CG10510 CG10958 CG12885 CG13693 CG14367 CG30259 CG4712 CG4714 CG4970 Dnali1 Kap3 Oseg2 rempA Rsph9 TTLL3A

Further genes annotated to more specific terms (19):
Ccdc114, mmm, CG33490, robl, Ttc30, CG32086, CG34107, CG16984, CCDC151, CG17118, Sdb, CG13202, Cby, CG7131, Dic61B, CG13032, CG42699, CG13930, CG33489
